ZNF461 (zinc finger protein 461)
Homo sapiens, ChEA3 tissue library, cervix

Content: genes co-expressed with the factor in samples of this tissue

Co-expressed genes (300):
NSG1, RP11-648O15.1, RAB36, SUN3, RP11-231P20.6, GDF5-AS1, C6orf141, TLR7, CEP112, DSCAM, CLCN3P1, NOTO, GP2, EXD1, RP11-805F19.4, CRCP, SNX29P2, BDKRB1, RP11-262D11.2, RP3-499B10.3, ATP12A, NBEAP1, LAMB4, RP1-140J1.4, RAC1P4,
SPTSSB, AC126365.1, RBMXP2, OR7E21P, SNX18P14, ZIC4, MYH13, HNRNPA1P43, CH17-125A10.1, PPIAP13, SKA2P1, TUBA5P, MYH4, CRB3, KRTAP5-4, HNRNPABP1, AC068044.1, PMCHL2, MCHR2, GUSBP5, KRT8P24, FAM197Y2, CCDC60, KRT18P51, NRROS,
RP11-417N10.5, HAVCR1, TRIM69, LRRC43, GLYATL2, COL28A1, SLC39A5, CTD-2349B8.1, LGALS14, ZFP2, WDR93, ZNF432, KNG1, FREM2, SNX18P12, ZNF829, LRRC37A5P, NOXO1, BHMT, RSPH3, FAM180A, EEF1A1P5, UGT2A1, DMGDH, RGS11,
RNF180, GFRAL, ZNF677, RP11-457M11.6, TEKT3, ARL5C, GFRA1, RASL10A, AC145141.1, SHANK2, AS3MT, COL9A1, INSL3, GOLGA2P9, RP11-74M13.4, SUCLG2P4, FSD1, KRT8P18, VSIG1, CYP2B6, RAMP3, RP4-673D20.3, PRORY, ABCC13, RPS11P6,
HMGN2P3, WFDC11, TAF8, BCAS1, RP11-553P9.1, PDE1B, CCDC144NL, NEURL3, NRL, EPHA10, NAP1L1P1, RP11-756P10.3, ZNF439, CYCSP35, ZNF83, RELN, AC138517.6, KCNMB2, SHH, P2RX2, TTLL10, PCP4, AC104306.1, RP11-302B13.1, FHIT,
RP11-542C16.2, RP11-229P13.2, GPR27, SLC30A8, AIRIM, RP11-153M7.3, PPP1R14BP2, CELP, GPR4, RPL12P42, CTC-559E9.6, TBXA2R, ZNF99, AC027612.3, LLNLF-173C4.1, IFT22, HERC2P5, GTF2IRD2P1, KCNA7, NLGN4Y, FBXO40, AC098614.2, CTB-134H23.3, HERC2P8, DYNC2LI1,
PCDHGA8, NPAP1P2, OTUD6A, TMEM86A, USP9Y, TTPAL, DCC, CTC-429P9.4, CCL16, PANO1, IQCN, TMC1, ZNF875, AC006486.9, LRRTM4, PADI4, TSPAN19, PPM1D, KRT8P11, CLUL1, LRMDA, ZCWPW2, AC000089.3, SLC12A8, SMIM22,
CIART, SLC13A3, TBC1D22A, AL354828.2, CPAMD8, ZNF101, C2, CLN8, AC074019.2, NPM1P27, AC009967.3, SLC19A3, SLC36A2, DMC1, KANK3, TBC1D27P, KCNG4, ZNF418, RP4-701O16.5, CCDC24, ZNF716, AC009237.8, ZNF726, AC092933.4, AC004076.7,
GREB1, C1orf50, TFF1, ZNF487, ILDR1, MTFMT, DNM1P46, OPA3, ZNF440, GNRHR2, POLN, OLA1P2, MYOG, CHRNA3, PCDH11X, GRB14, GATA3, ZNF114, GNGT1, COX18, LY6G5C, ZIM3, TIPE3, RP11-58E21.1, DTWD2,
CDC5L, ATP6V0D2, MBD5, DZANK1, MYL10, PTPN7, PLEKHB1, ZNF826P, KRTCAP3, HMGB1P39, ILKAP, FANCD2OS, C10orf67, GABPB2, XXBAC-BCX105G6.12, SVIP, SLC14A1, PPP1R13B, FTH1P2, ATP1A4, RNF223, SRP72P2, ZSWIM7, PPM1K, GSTT4,
ZNF250, SLFN12L, ZNF540, PRMT8, CTB-50L17.14, AGXT, CCDC28A-AS1, TBX2, SSTR2, APPBP2, CA5A, IDI2, DBR1, DEPDC4, HYLS1, SULT2B1, AMD1P4, PRND, SEPTIN14, BCAS4, SULT2A1, LANCL2, TRAPPC4, HNRNPA1P40, NIBAN3,
C12orf43, PNLIPP1, ZDHHC15, MPP4, MYO18A, PLPPR3, BCORP1, SERTAD3, CFAP251, RP11-1016B18.1, NOS2P3, CCDC27, RPSAP46, HNRNPA1L3, LMX1B, CFAP299, NRK, FBXL18, ZNF20, AC136289.1, BCAS3, RPL21P122, IL17RE, SV2B, RP11-2I17.1
